Organism: Homo sapiens
Source: miEAA, NPInter mature

microRNAs (2):
hsa-miR-1197 hsa-miR-551a

microRNA set: NAT14
